Hidradenitis
Homo sapiens, Harmonizome dataset DISEASES Text-mining Gene-Disease Association Evidence Scores 2025

Set type: disease
Association: gene-disease associations from automated text-mining of biomedical literature
Measurement: association by text-mining

Genes (279):
NCSTN, PSTPIP1, IL17A, PSENEN, TNF, IL1B, IL36R, IL1A, IL36RN, MEFV, IL17F, POGLUT1, IL22, IL6, POFUT1, PSEN1, S100A7, CRP, CXCL8, IFNG, IL17C, PDE4A, DEFB4A, CAMP, IL10,
IL17RA, CARD14, NLRP3, APH1A, JAK1, S100A7A, APH1B, IL38, IL1RN, NOD2, LPIN2, CD4, FLG2, FLG, DCD, IL18, IL4, TYK2, IL13, IL36G, RNASE7, CSF3, PSTPIP2, CCL20, KRT16,
IL26, CASP1, IL1R1, IL1RAP, IL37, IRAK4, MVK, IL32, IL25, IL19, NLRP12, DEFB103A, KRT17, CD8A, CXCL1, IFNA1, IL31, IL23R, TNFRSF1A, IL23A, C5AR1, KRT5, IL2, IL33, LCN2,
DEFB4B, IL5, JAK3, SYK, CSF2, PSEN2, TLR2, IL12RB1, AP1S3, IL17D, KRT6A, CXCL10, DSG1, TGFB1, IL24, JAK2, GJB2, MPO, SPRR3, CCL2, IL36A, KRT10, IL36B, KRT77, KRT79,
CXCL9, INS, IL1RAPL2, LTA, PRTN3, IL17B, TLR4, TSLP, NFKB1, IL18BP, STAT1, S100A12, NLRP1, KLK5, IL1R2, CD1B, KRT1, STAT3, IL17RC, CD1C, MTOR, DNAL1, CD1E, CD1A, NLRC4,
IL4R, LTA4H, SPRR2D, IL16, APP, IVL, DSG3, DEFB104B, NOTCH1, WDR1, ELANE, CCL5, CXCR1, AHR, TNFRSF1B, SERPINB4, KRT72, IL31RA, IL15, ITGAX, ELN, CD68, KRT6B, OTULIN, IGF1,
COL17A1, DEFB104A, RETN, LEP, CXCL13, CD1D, BTK, CXCL6, PSMB8, ADIPOQ, MYD88, DEFB1, MMP9, IL9, CCL17, C3, SERPINB3, KRT14, PTPN6, TRAF3IP2, CXCL2, IFNB1, KLRB1, MASP2, DST,
TNFAIP3, RETNLB, FCGRT, MMP1, CTSG, PI3, HM13, CXCL11, IL1RAPL1, ICAM1, ELOVL7, MMP8, IL17RE, SAA2, AIM2, TNFSF13B, ABCA12, IFNA2, SAA1, CD163, SHARPIN, CD40, LBR, C5AR2, FOXP3,
TNFRSF8, KLK7, RIPK1, IL2RA, CXCR2, TLR9, IFI16, ALB, IL10RB, CHI3L1, STAT4, S100A9, IL7, IL18RAP, IRAK1, SELE, CD2, IL12RB2, TAC1, IFNA13, MX1, SERPING1, IL17RB, SHBG, EGFR,
IFNA6, MMP3, KRT15, TCHHL1, TLR7, IFNA17, STAT6, GLB1L, MMP2, IFNA10, IFNA7, IFNA5, IFNA4, FGF7, CRBN, PTPRC, EGF, NAMPT, CSF3R, IFNA16, IFNA21, IFNA14, IFNA8, IFNAR1, CCL4,
AKT1, OSMR, CARD9, CCL3, GCG, SELL, CDSN, IFNL1, SAA2-SAA4, MC5R, CTLA4, GZMB, CXCL5, RNF31, TLR3, CCR6, PIK3CD, RBCK1, HK3, CCL19, MASP1, CXCR3, ADAM17, STAT5B, STAT2,
SULT1E1, SIGIRR, HLA-B, CD19
